GO term: positive regulation of humoral immune response mediated by circulating immunoglobulin
Species: Rattus norvegicus
Database: Gene Ontology annotations
Description: Any process that activates or increases the frequency, rate, or extent of a humoral immune response mediated by circulating immunoglobulin.
Identifier: GO:0002925
Synonyms: up regulation of humoral immune response mediated by circulating immunoglobulin; up-regulation of humoral immune response mediated by circulating immunoglobulin; upregulation of humoral immune response mediated by circulating immunoglobulin
Parent terms: is a positive regulation of immunoglobulin mediated immune response; is a positive regulation of humoral immune response; is a regulation of humoral immune response mediated by circulating immunoglobulin
Regulates: positively regulates humoral immune response mediated by circulating immunoglobulin
Child terms with annotated genes: positive regulation of complement activation, classical pathway (1)
Aspect: biological process
Evidence codes: IMP mutant phenotype; ISO sequence orthology

Genes annotated directly (1):
- Gimap5 (GTPase, IMAP family member 5): involved in, IMP PMID:11934565

Genes annotated directly: acts upstream of or within, ISO (6):
Tnf, Hpx, Lta, Fcer2, Ptprc, Nod2

Further genes annotated to more specific terms (1):
Trem2
